Organism: Homo sapiens
Source: GTRD 20.06 (part 1 of 4)
Method: at least one ChIP-seq meta-cluster of the factor in the promoter, -1000 to +100 bp from the transcription start site

Bound genes (11469):
A2M-AS1, AAAS, AACS, AAGAB, AAK1, AAMDC, AAMP, AANAT, AARD, AARS2, AARSD1, AASDH, AASDHPPT, ABAT, ABCA11P, ABCA15P, ABCA17P, ABCA2, ABCA5, ABCB10, ABCB6, ABCB7, ABCB9, ABCC1, ABCC10,
ABCC11, ABCC3, ABCC4, ABCC5, ABCD1, ABCD3, ABCD4, ABCE1, ABCF1, ABCF2, ABCF3, ABCG2, ABCG4, ABHD10, ABHD11, ABHD12, ABHD13, ABHD14A, ABHD14A-ACY1, ABHD14B, ABHD15, ABHD16A, ABHD17B, ABHD17C, ABHD18,
ABHD2, ABHD3, ABHD5, ABHD6, ABI2, ABITRAM, ABL1, ABL2, ABLIM1, ABLIM2, ABLIM3, ABR, ABRACL, ABT1, ABTB1, ABTB2, AC001226.1, AC002310.2, AC002310.4, AC002456.1, AC002470.1, AC003092.1, AC003101.2, AC003102.1, AC003991.1,
AC004156.1, AC004706.1, AC004771.3, AC004803.1, AC004839.2, AC004854.2, AC004882.2, AC004895.1, AC004908.2, AC005229.4, AC005288.1, AC005324.5, AC005332.1, AC005332.4, AC005486.1, AC005614.1, AC005696.1, AC005779.2, AC005785.1, AC005786.2, AC006058.3, AC006213.2, AC006238.1, AC006449.6, AC006483.2,
AC007029.1, AC007250.1, AC007292.2, AC007405.2, AC007405.3, AC007493.2, AC007663.3, AC007686.3, AC007834.1, AC007881.3, AC008403.3, AC008406.3, AC008572.1, AC008622.2, AC008686.1, AC008734.2, AC008735.1, AC008735.2, AC008738.1, AC008750.5, AC008763.1, AC008764.6, AC008875.1, AC008897.2, AC009061.1,
AC009097.4, AC009126.1, AC009163.7, AC009309.1, AC009403.2, AC009495.3, AC009570.1, AC009720.1, AC009812.1, AC009831.1, AC009961.1, AC010198.1, AC010205.1, AC010271.2, AC010319.3, AC010504.1, AC010654.1, AC010735.2, AC010761.2, AC010761.6, AC010913.1, AC010997.3, AC010997.5, AC011445.2, AC011466.1,
AC011484.1, AC011498.1, AC011815.1, AC012150.1, AC012306.2, AC012313.7, AC012313.9, AC012414.5, AC012485.1, AC012676.3, AC013394.1, AC013565.3, AC013731.1, AC015726.1, AC015795.1, AC015802.4, AC015813.4, AC015849.2, AC015871.4, AC015912.3, AC016027.1, AC016257.1, AC016405.2, AC016773.1, AC016876.3,
AC017083.1, AC017100.1, AC018653.1, AC018755.1, AC018926.2, AC019131.1, AC020558.1, AC020659.2, AC020765.2, AC020910.5, AC020934.2, AC021016.3, AC021242.3, AC022098.2, AC022098.4, AC022113.1, AC022182.1, AC022364.1, AC022509.3, AC022613.2, AC022916.1, AC023389.1, AC023509.3, AC023790.2, AC024267.6,
AC024909.1, AC025262.1, AC025766.1, AC026124.2, AC026191.1, AC026202.2, AC026691.1, AC026770.1, AC027031.2, AC027307.1, AC027449.1, AC027644.3, AC027682.6, AC034102.3, AC034102.6, AC040174.1, AC040914.1, AC044849.1, AC048341.2, AC051619.8, AC053503.5, AC055811.3, AC061961.1, AC063976.1, AC064801.1,
AC067750.1, AC067751.1, AC067930.1, AC068025.1, AC068205.2, AC068385.1, AC068389.2, AC068473.5, AC068580.1, AC068724.1, AC068790.6, AC068831.6, AC069148.1, AC069185.1, AC069213.1, AC069503.1, AC073263.2, AC073314.1, AC073389.1, AC073508.3, AC073912.2, AC074032.1, AC074044.1, AC074050.2, AC078846.1,
AC078909.1, AC078929.1, AC079174.1, AC079305.1, AC079305.3, AC079313.2, AC079447.1, AC079610.1, AC080013.5, AC083843.2, AC083880.1, AC084018.2, AC084809.1, AC087190.2, AC087239.1, AC087276.2, AC087289.2, AC090115.1, AC090360.1, AC090527.3, AC090607.5, AC090844.2, AC090912.1, AC091133.3, AC091163.1,
AC091212.1, AC091271.1, AC091564.6, AC092117.1, AC092119.3, AC092143.2, AC092171.4, AC092720.1, AC092807.3, AC093152.1, AC093503.1, AC093677.2, AC093702.1, AC096536.2, AC096649.1, AC097358.2, AC097532.2, AC097639.1, AC097724.1, AC098614.1, AC098828.2, AC098850.2, AC099343.2, AC099567.1, AC099811.5,
AC100778.2, AC100778.3, AC100791.3, AC100793.2, AC100835.1, AC103724.3, AC103952.1, AC104123.1, AC104187.1, AC104521.1, AC104564.3, AC104564.4, AC104662.2, AC105020.6, AC105137.2, AC106052.1, AC106739.1, AC108002.1, AC108134.2, AC108142.1, AC110285.5, AC110285.6, AC110769.2, AC112220.2, AC112236.2,
AC112907.1, AC114271.1, AC114488.3, AC114737.3, AC114956.3, AC115618.1, AC116021.1, AC116036.2, AC117394.2, AC118553.1, AC118755.2, AC119396.1, AC119427.1, AC120024.1, AC120114.2, AC120498.9, AC121338.2, AC121761.2, AC125494.1, AC126763.1, AC127002.2, AC128687.2, AC130343.2, AC132872.1, AC132872.2,
AC133550.3, AC134349.1, AC134682.1, AC134772.1, AC135048.3, AC137590.2, AC137630.3, AC137834.2, AC138207.4, AC139149.1, AC139530.1, AC144831.1, AC145285.6, AC211476.2, AC231533.1, AC233280.1, AC233992.3, AC242426.2, AC242426.3, AC243571.2, AC243585.2, AC245052.1, ACAA1, ACAA2, ACACA,
ACAD10, ACAD11, ACAD8, ACAD9, ACADM, ACADSB, ACADVL, ACAP2, ACAP3, ACAT1, ACAT2, ACBD3, ACBD4, ACBD5, ACBD7, ACD, ACE, ACHE, ACIN1, ACKR2, ACO2, ACOT11, ACOT13, ACOT7, ACOT8,
ACOT9, ACOX3, ACP1, ACP2, ACP6, ACSF2, ACSF3, ACSL1, ACSL3, ACSL4, ACTA2, ACTB, ACTE1P, ACTG1, ACTL6A, ACTMAP, ACTN1, ACTN1-DT, ACTN3, ACTN4, ACTR10, ACTR2, ACTR3, ACTR6, ACTR8,
ACVR1, ACVR2A, ACVR2B, ACVR2B-AS1, ACY1, ACY3, ACYP1, ACYP2, AD000671.3, ADA, ADAM10, ADAM11, ADAM15, ADAM17, ADAM22, ADAM9, ADAMTS1, ADAMTS10, ADAMTS17, ADAMTS19, ADAMTS7, ADAMTS7P1, ADAMTSL3, ADAMTSL4, ADAMTSL5,
ADAP1, ADAP2, ADAR, ADARB1, ADAT1, ADAT2, ADAT3, ADCK1, ADCK2, ADCY1, ADCY3, ADCY5, ADCY6, ADCY6-DT, ADCY9, ADD1, ADD3, ADD3-AS1, ADGRA2, ADGRA3, ADGRA3P1, ADGRB2, ADGRB3, ADGRE2, ADGRE3,
ADGRE5, ADGRF3, ADGRG4, ADGRG6, ADGRL1, ADGRL1-AS1, ADGRV1, ADH5, ADHFE1, ADI1, ADIPOR1, ADIPOR2, ADISSP, ADK, ADM, ADNP, ADNP-AS1, ADNP2, ADPGK, ADPRH, ADPRHL1, ADPRM, ADPRS, ADRA1B, ADRA2B,
ADRA2C, ADRB1, ADRM1, ADSL, ADSS1, AEBP2, AEN, AF129075.2, AF129408.1, AF213884.3, AFAP1L1, AFAP1L2, AFDN, AFF1, AFF4, AFF4-DT, AFG1L, AFG2A, AFG3L1P, AFG3L2, AFMID, AFTPH, AGA, AGAP1, AGAP3,
AGBL2, AGBL5, AGBL5-AS1, AGFG1, AGK-DT, AGL, AGMAT, AGO2, AGO3, AGO4, AGPAT1, AGPAT2, AGPAT3, AGPAT5, AGPS, AGPS-DT, AGTPBP1, AGTR1, AHCTF1, AHCY, AHCYL1, AHDC1, AHI1, AHI1-DT, AHNAK,
AHRR, AHSA1, AHSA2P, AIDA, AIF1L, AIFM1, AIG1, AIMP2, AIRE, AIRIM, AJUBA, AK2, AK3, AK4, AK5, AK6, AK7, AK9, AKAP1, AKAP1-DT, AKAP10, AKAP11, AKAP12, AKAP17A, AKAP3,
AKAP7, AKAP8, AKAP9, AKIP1, AKIRIN1, AKIRIN2, AKR1A1, AKR1D1, AKR7A2, AKT1, AKT1S1, AKT2, AKT3, AKTIP, AL008635.1, AL020996.1, AL020997.2, AL021878.2, AL022313.2, AL023803.3, AL023806.1, AL031432.3, AL031665.2, AL031848.2, AL033528.2,
AL034428.1, AL049597.2, AL049780.2, AL050403.2, AL080276.2, AL109614.1, AL109976.1, AL117335.1, AL118558.3, AL121906.1, AL121992.2, AL132857.1, AL133346.1, AL135905.1, AL136131.3, AL136172.1, AL136301.1, AL136309.4, AL137060.3, AL137856.1, AL138762.1, AL138831.1, AL138831.2, AL138966.2, AL139099.4,
AL139123.1, AL139286.2, AL139288.1, AL139424.1, AL157400.5, AL157813.1, AL157904.1, AL158152.2, AL158211.3, AL158835.2, AL160291.1, AL160313.1, AL161421.1, AL161729.1, AL161772.1, AL161937.1, AL162311.3, AL353708.1, AL353732.1, AL353771.1, AL353801.3, AL353803.4, AL354892.1, AL354919.2, AL355001.2,
AL355075.4, AL355472.2, AL355490.2, AL356488.2, AL357078.1, AL357314.1, AL358472.4, AL358790.1, AL358933.1, AL359182.1, AL359258.2, AL359317.1, AL359710.1, AL359711.2, AL359878.1, AL365295.1, AL365436.2, AL391069.3, AL391262.1, AL392046.1, AL392172.1, AL442128.2, AL445248.1, AL445647.1, AL445685.1,
AL449266.1, AL449423.1, AL450344.3, AL450990.1, AL450992.1, AL512604.3, AL513211.1, AL513320.1, AL590714.1, AL590787.1, AL592166.1, AL592295.4, AL592424.1, AL592494.2, AL596094.1, AL645939.4, AL645941.3, AL662844.4, AL663074.1, AL691403.2, AL691432.2, AL732314.6, ALAD, ALDH18A1, ALDH1A2,
ALDH1A3, ALDH1A3-AS1, ALDH1B1, ALDH2, ALDH3A2, ALDH4A1, ALDH5A1, ALDH6A1, ALDH7A1, ALDH9A1, ALDOA, ALG1, ALG10, ALG10B, ALG11, ALG12, ALG13, ALG14, ALG1L9P, ALG2, ALG3, ALG5, ALG6, ALG9, ALKBH1,
ALKBH3, ALKBH4, ALKBH5, ALKBH6, ALKBH7, ALKBH8, ALMS1, ALOX12B, ALOXE3, ALPK1, ALYREF, AMACR, AMDHD1, AMDHD2, AMFR, AMIGO1, AMIGO2, AMMECR1, AMMECR1L, AMOTL1, AMOTL2, AMPD2, AMZ2, AMZ2P1, ANAPC1,
ANAPC10, ANAPC11, ANAPC13, ANAPC15, ANAPC2, ANAPC4, ANAPC5, ANG, ANGEL1, ANGEL2, ANGPTL2, ANK3, ANKAR, ANKEF1, ANKFY1, ANKH, ANKHD1, ANKHD1-DT, ANKHD1-EIF4EBP3, ANKIB1, ANKLE2, ANKMY1, ANKMY2, ANKRA2, ANKRD10,
ANKRD11, ANKRD12, ANKRD13A, ANKRD13B, ANKRD13C-DT, ANKRD13D, ANKRD16, ANKRD17, ANKRD17-DT, ANKRD18B, ANKRD23, ANKRD24, ANKRD28, ANKRD29, ANKRD33B, ANKRD34A, ANKRD35, ANKRD36, ANKRD36B, ANKRD36C, ANKRD37, ANKRD39, ANKRD40, ANKRD42, ANKRD42-DT,
ANKRD46, ANKRD49, ANKRD50, ANKRD53, ANKRD54, ANKS3, ANKS6, ANKZF1, ANLN, ANO10, ANO6, ANO8, ANP32A, ANP32B, ANP32E, ANTKMT, ANTXR1, ANTXR2, ANXA11, ANXA2R, ANXA2R-AS1, ANXA4, ANXA5, ANXA7, ANXA8,
AOPEP, AP000350.5, AP000692.2, AP000781.1, AP000892.1, AP000894.4, AP000936.1, AP001062.2, AP001107.2, AP001160.2, AP001160.3, AP001178.1, AP001267.1, AP001267.2, AP001269.4, AP001363.2, AP001412.1, AP001432.1, AP001437.1, AP001453.1, AP002433.1, AP002770.1, AP003068.3, AP003419.2, AP003419.3,
AP003680.1, AP004609.3, AP005264.1, AP005329.3, AP006287.2, AP006621.1, AP1AR, AP1B1, AP1G1, AP1M1, AP1M2, AP1S3, AP2A2, AP2B1, AP2M1, AP2S1, AP3B2, AP3D1, AP3M1, AP3M2, AP3S1, AP3S2, AP4B1, AP4E1, AP4M1,
AP4S1, AP5B1, AP5M1, AP5S1, APAF1, APBA3, APBB1, APBB2, APBB3, APC2, APEH, APEX1, APEX2, APH1A, APH1B, API5, APIP, APLF, APLP1, APLP2, APMAP, APOLD1, APOM, APP, APP-DT,
APPBP2, APPL1, APPL2, APRT, APTR, APTX, AQR, ARAF, ARAP1, ARAP3, ARB2A, ARCN1, AREG, AREL1, ARF1, ARF3, ARF5, ARFGAP1, ARFGAP2, ARFGAP3, ARFGEF1, ARFGEF1-DT, ARFGEF2, ARFGEF3, ARFIP1,
ARFRP1, ARG2, ARGLU1, ARHGAP1, ARHGAP11A, ARHGAP11B-DT, ARHGAP12, ARHGAP17, ARHGAP21, ARHGAP22, ARHGAP26, ARHGAP27P1-BPTFP1-KPNA2P3, ARHGAP29-AS1, ARHGAP31-AS1, ARHGAP32, ARHGAP33, ARHGAP39, ARHGAP4, ARHGAP40, ARHGAP42, ARHGAP44, ARHGAP45, ARHGAP5, ARHGDIA, ARHGDIG,
ARHGEF1, ARHGEF10, ARHGEF10L, ARHGEF11, ARHGEF12, ARHGEF2, ARHGEF2-AS2, ARHGEF28, ARHGEF3, ARHGEF37, ARHGEF39, ARHGEF4, ARHGEF4-AS1, ARHGEF40, ARHGEF6, ARHGEF7, ARHGEF9, ARID1B, ARID2, ARID3B, ARID3C, ARID4A, ARID4B, ARID5A, ARIH1,
ARL1, ARL15, ARL16, ARL2, ARL2-SNX15, ARL2BP, ARL4A, ARL4C, ARL4D, ARL6, ARL6IP1, ARL6IP4, ARL6IP5, ARL6IP6, ARL8B, ARL8BP1, ARMC1, ARMC10, ARMC2, ARMC5, ARMC6, ARMC8, ARMC9, ARMH1, ARMH4,
ARNT, ARPC1B, ARPC2, ARPC3, ARPC4, ARPC4-TTLL3, ARPC5, ARPC5L, ARPIN, ARPIN-AP3S2, ARPP19, ARPP21, ARRDC1-AS1, ARRDC3, ARRDC3-AS1, ARRDC4, ARSA, ARSJ, ARSK, ARV1, ARVCF, ASAH1, ASAH2B, ASAP1, ASAP2,
ASAP3, ASB1, ASB16-AS1, ASB6, ASB7, ASCC2, ASCC3, ASF1B, ASH1L, ASH2L, ASIC1, ASL, ASNS, ASPH, ASPHD1, ASPHD2, ASPNAT, ASPSCR1, ASS1, ASTE1, ASTN2, ASXL1, ATAD1, ATAD2, ATAD2B,
ATAD3A, ATAD3B, ATAD5, ATAT1, ATE1, ATF1, ATF2, ATF3, ATF4, ATF5, ATF6-DT, ATF6B, ATF7, ATF7-NPFF, ATF7IP, ATF7IP2, ATG10, ATG12, ATG13, ATG2A, ATG3, ATG4A, ATG4B, ATG4C, ATG4D,
ATG5, ATG7, ATG9A, ATIC, ATL1, ATL2, ATL3, ATM, ATMIN, ATN1, ATOSA, ATOSB, ATOX1, ATP11A, ATP13A1, ATP13A2, ATP13A3, ATP13A4, ATP1A1, ATP1A1-AS1, ATP1A3, ATP1B1, ATP1B3, ATP23, ATP2A2,
ATP2B1, ATP2B1-AS1, ATP2B4, ATP2C1, ATP5F1A, ATP5F1B, ATP5F1C, ATP5F1D, ATP5F1E, ATP5MC1, ATP5MC2, ATP5MC3, ATP5ME, ATP5MG, ATP5MJ, ATP5PB, ATP5PF, ATP6AP1, ATP6AP1-DT, ATP6AP2, ATP6V0A1, ATP6V0A2, ATP6V0B, ATP6V0C, ATP6V0D1,
ATP6V0D1-DT, ATP6V0E2, ATP6V0E2-AS1, ATP6V1A, ATP6V1B2, ATP6V1C1, ATP6V1D, ATP6V1E1, ATP6V1G1, ATP6V1G2, ATP6V1G2-DDX39B, ATP6V1H, ATP7B, ATP8A1, ATP8A2, ATP8B1-AS1, ATP8B3, ATP9A, ATP9B, ATPAF1, ATPAF2, ATPSCKMT, ATR, ATRAID, ATRN,
ATRNL1, ATXN1, ATXN10, ATXN1L, ATXN2, ATXN2-AS, ATXN2L, ATXN3, ATXN7, ATXN7L1, ATXN7L2, ATXN7L3, ATXN7L3-AS1, AUP1, AURKA, AURKAIP1, AURKB, AUTS2, AVEN, AVPI1, AXL, AZI2, AZIN1, AZIN2, B2M,
B3GALNT1, B3GALNT2, B3GALT5, B3GALT5-AS1, B3GALT6, B3GALT9, B3GNT4, B3GNT5, B4GALNT1, B4GALNT3, B4GALNT4, B4GALT1, B4GALT1-AS1, B4GALT2, B4GALT4, B4GALT5, B4GALT6, B4GALT7, B4GAT1, B4GAT1-DT, B9D1, BABAM1, BABAM2, BAD, BAG1,
BAG3, BAG4, BAG5, BAG6, BAHCC1, BAHD1, BAIAP2, BAIAP2-DT, BAIAP2L1, BAIAP3, BAMBI, BANF1, BANP, BAP1, BARX2, BASP1, BASP1-AS1, BATF3, BAX, BAZ1A, BAZ1A-AS1, BAZ1B, BAZ2B, BBIP1, BBLN,
BBOF1, BBS1, BBS2, BBS4, BBS7, BBS7-DT, BBS9, BBX, BCAP29, BCAP31, BCAR1, BCAR3, BCAS2, BCAT2, BCCIP, BCDIN3D-AS1, BCKDHA, BCKDK, BCL10, BCL11B, BCL2, BCL2L1, BCL2L11, BCL2L12, BCL2L13,
BCL2L2, BCL2L2-PABPN1, BCL3, BCL7A, BCL7C, BCL9, BCL9L, BCLAF1, BCOR, BCR, BCRP8, BCS1L, BDH1, BDNF, BDNF-AS, BEAN1, BECN1, BEGAIN, BEND3, BEND4, BEND6, BET1, BET1L, BFAR, BFSP1,
BHLHE41, BICC1, BICD1, BICD2, BICDL1, BICDL2, BICRA, BICRA-AS2, BICRAL, BID, BIN1, BIRC2, BIRC3, BIRC5, BIRC6, BIVM, BKGD, BLCAP, BLM, BLMH, BLOC1S1, BLOC1S2, BLOC1S3, BLOC1S6, BLTP1,
BLTP2, BLTP3A, BLTP3B, BLTP3B-DT, BLVRA, BLVRB, BMAL1, BMAL2, BMF, BMI1, BMP1, BMP2K, BMP2K-DT, BMP4, BMP7, BMPER, BMPR1A, BMPR2, BMS1P4, BMS1P4-AGAP5, BNC1, BNIP2, BNIP3, BNIP3L, BOC,
BOD1, BOD1L1, BOK, BOLA1, BOLA3, BOLA3-DT, BOP1, BORA, BORCS5, BORCS7, BORCS8, BPHL, BPNT1, BPNT2, BPTF, BRAF, BRAP, BRAT1, BRCA1, BRCA2, BRD1, BRD10, BRD2, BRD3, BRD4,
BRD7, BRD8, BRD9, BRF1, BRF2, BRI3, BRINP3, BRIP1, BRIX1, BRME1, BRMS1, BROX, BRPF1, BRPF3, BRSK1, BRSK2, BRWD1, BRWD3, BSCL2, BSDC1, BSN, BSN-DT, BTBD1, BTBD10, BTBD3,
BTBD6, BTBD7, BTBD8, BTBD9, BTD, BTF3L4, BTG1, BTG2, BTG2-DT, BTG3, BTN2A1, BTN2A2, BTN2A3P, BTN3A1, BTNL9, BTRC, BUB1B, BUB3, BUD13, BUD13-DT, BUD23, BUD31, BX255925.1, BX323046.1, BX539320.1,
BYSL, BZW1, BZW1-AS1, BZW2, C10orf143, C10orf67, C10orf67-AS1, C10orf88B, C10orf95-AS1, C11orf24, C11orf58, C11orf68, C11orf71, C11orf91, C11orf96, C11orf97, C11orf98, C12orf43, C12orf60, C12orf75, C14orf119, C14orf93, C15orf40, C15orf61, C16orf46,
C16orf95, C16orf95-DT, C17orf100, C17orf113, C17orf114, C17orf58, C17orf67, C17orf75, C18orf32, C18orf54, C19orf12, C19orf25, C19orf38, C19orf44, C19orf47, C19orf48P, C19orf53, C1GALT1C1, C1orf159, C1orf174, C1orf21, C1orf21-DT, C1orf35, C1orf50, C1orf52,
C1orf53, C1orf56, C1orf74, C1QBP, C1QL1, C1QTNF1, C1RL, C1RL-AS1, C2, C20orf204, C21orf58, C21orf91, C22orf23, C22orf39, C22orf46P, C2CD2, C2CD2L, C2CD3, C2orf15, C2orf42, C2orf68, C2orf69P4, C2orf76, C2orf92, C3orf38,
C3orf52, C3orf80, C4orf33, C4orf36, C4orf46, C5orf22, C5orf24, C6orf120, C6orf132, C6orf141, C6orf52, C6orf62, C7orf25, C7orf57, C8G, C8orf33, C8orf44, C8orf58, C8orf76, C8orf82, C9orf163, C9orf43, C9orf50, C9orf78, C9orf85,
CA13, CA2, CAAP1, CAB39, CAB39L, CABIN1, CABLES1, CABP1, CABP1-DT, CABP7, CABP7-DT, CABYR, CACFD1, CACHD1, CACNB1, CACTIN, CACUL1, CACYBP, CADM4, CAGE1, CALCOCO1, CALCOCO2, CALCR, CALD1, CALM1,
CALM2, CALM3, CALR, CALR3, CAMK1D, CAMK2G, CAMK2N2, CAMKK1, CAMKK2, CAMKMT, CAMLG, CAMSAP1, CAMSAP2, CAMSAP3, CAMTA1, CAMTA2, CAND1, CANT1, CANX, CAP1, CAP2, CAPG, CAPN1, CAPN1-AS1, CAPN10,
CAPN12, CAPN15, CAPN5, CAPN7, CAPRIN1, CAPRIN2, CAPS2, CAPZA1, CAPZB, CARD10, CARD14, CARD19, CARD8, CARHSP1, CARHSP1-DT, CARM1, CARMIL1, CARNMT1, CARS1, CARS2, CASC2, CASC3, CASC9, CASD1, CASK,
CASKIN2, CASP2, CASP3, CASP7, CASP8AP2, CASP9, CAST, CASTOR1, CASTOR3P, CASZ1, CAT, CATSPER2P1, CATSPERD, CATSPERE, CATSPERG, CAV1, CBARP, CBFB, CBLB, CBLL1, CBLL1-AS1, CBR1, CBR3-AS1, CBR4, CBX1,
CBX2, CBX3, CBX3P2, CBX4, CBX5, CBX6, CBX7, CBX8, CBY1, CC2D1A, CC2D2A, CC2D2B, CCAR2, CCDC102A, CCDC102B, CCDC106, CCDC110, CCDC112, CCDC117, CCDC12, CCDC122, CCDC124, CCDC125, CCDC126, CCDC127,
CCDC134, CCDC136, CCDC137, CCDC14, CCDC142, CCDC146, CCDC15, CCDC150, CCDC157, CCDC159, CCDC163, CCDC167, CCDC169, CCDC169-SOHLH2, CCDC170, CCDC171, CCDC174, CCDC18, CCDC191, CCDC22, CCDC24, CCDC28A, CCDC28A-AS1, CCDC3, CCDC32,
CCDC33, CCDC34, CCDC38, CCDC40, CCDC43, CCDC47, CCDC50, CCDC51, CCDC57, CCDC59, CCDC62, CCDC66, CCDC69, CCDC7, CCDC77, CCDC82, CCDC83, CCDC85C, CCDC87, CCDC88A, CCDC88C, CCDC88C-DT, CCDC9, CCDC90B, CCDC91,
CCDC92, CCDC97, CCDC9B, CCHCR1, CCM2, CCN1, CCNB1, CCNC, CCND1, CCND2, CCND2-AS1, CCND3, CCNDBP1, CCNE1, CCNE2, CCNF, CCNG1, CCNG2, CCNH, CCNI, CCNJ, CCNJL, CCNK, CCNL1, CCNL2,
CCNO-DT, CCNQ, CCNT1, CCNT2, CCNY, CCNYL1, CCP110, CCPG1, CCS, CCSAP, CCSER2, CCT2, CCT4, CCT5, CCT6A, CCT6B, CCT6P1, CCT6P3, CCT7, CCT8, CCZ1B, CCZ1P1, CD101-AS1, CD109, CD109-AS1,
CD164, CD19, CD200, CD24, CD274, CD276, CD2AP, CD2BP2, CD320, CD44, CD44-DT, CD47, CD55, CD58, CD59, CD63, CD63-AS1, CD81, CD81-AS1, CD82, CD83, CD9, CD99, CD99L2, CD99P1,
CDADC1, CDAN1, CDC123, CDC14A, CDC14B, CDC16, CDC20, CDC20-DT, CDC23, CDC25A, CDC25B, CDC25C, CDC26, CDC27, CDC34, CDC37, CDC37L1, CDC37L1-DT, CDC40, CDC42, CDC42BPA, CDC42BPB, CDC42BPG, CDC42EP3, CDC42EP4,
CDC42SE1, CDC42SE2, CDC45, CDC50A, CDC6, CDC73, CDCA2, CDCA3, CDCA4, CDCA5, CDCA7, CDCA7L, CDH1, CDH13-AS2, CDH24, CDH3, CDH8, CDHR2, CDHR3, CDIN1, CDIP1, CDIPT, CDIPTOSP, CDK1, CDK10,
CDK11A, CDK11B, CDK12, CDK13, CDK14, CDK16, CDK17, CDK19, CDK2, CDK2AP1, CDK2AP2, CDK4, CDK5, CDK5R1, CDK5RAP1, CDK5RAP2, CDK5RAP3, CDK6, CDK6-AS1, CDK7, CDK8, CDK9, CDKAL1, CDKL3, CDKL5,
CDKN1B, CDKN2A, CDKN2AIP, CDKN2B-AS1, CDKN2C, CDKN3, CDNF, CDPF1, CDR2, CDR2-DT, CDS1, CDT1, CDV3, CDYL, CDYL-AS1, CDYL2, CEACAM7, CEBPA-DT, CEBPG, CEBPZ, CELF1, CELF2, CELF3, CELF4, CELSR1,
CELSR2, CEMIP, CEMIP2, CENATAC, CENPA, CENPB, CENPBD1P, CENPE, CENPF, CENPH, CENPI, CENPK, CENPL, CENPM, CENPN, CENPO, CENPP, CENPQ, CENPS, CENPS-CORT, CENPT, CENPU, CENPW, CENPX, CEP104,
CEP112, CEP120, CEP126, CEP131, CEP135, CEP152, CEP162, CEP164, CEP170, CEP19, CEP20, CEP250, CEP290, CEP295, CEP41, CEP43, CEP44, CEP55, CEP57, CEP57L1, CEP63, CEP68, CEP70, CEP72, CEP76,
CEP78, CEP83, CEP83-DT, CEP85L, CEP89, CEP95, CEP97, CEPT1, CERCAM, CERK, CERS2, CERS4, CERS5, CERS6, CERT1, CES2, CETN2, CETN3, CETN3-AS1, CFAP119, CFAP184, CFAP20, CFAP206, CFAP210, CFAP263,
CFAP298, CFAP298-TCP10L, CFAP36, CFAP410, CFAP418, CFAP43, CFAP52, CFAP57, CFAP61, CFAP68, CFAP69, CFAP77, CFAP96, CFAP97, CFAP99, CFDP1, CFL1, CFL1P1, CFL2, CFLAR, CGB7, CGGBP1, CGN, CGNL1, CGRRF1,
CHAC1, CHAF1B, CHAMP1, CHCHD1, CHCHD2, CHCHD3, CHCHD4, CHCHD5, CHCHD6, CHCHD7, CHCT1, CHD1, CHD2, CHD4, CHD6, CHD7, CHD8, CHD9, CHEK1, CHEK2, CHERP, CHFR, CHIC1, CHIC2, CHID1,
CHKA, CHKB, CHKB-CPT1B, CHKB-DT, CHLSN, CHML, CHMP1A, CHMP3, CHMP4A, CHMP4B, CHMP4C, CHMP5, CHMP6, CHMP7, CHN1, CHN2, CHORDC1, CHP1, CHPF, CHPF2, CHPT1, CHRAC1, CHRM4, CHRNA5, CHRNA7,
CHST12, CHST13, CHST15, CHST7, CHSY1, CHTF18, CHTF8, CHUK, CHURC1, CHURC1-FNTB, CIAO1, CIAO2B, CIAO3, CIAPIN1, CIB1, CIB2, CIBAR1, CIBAR1-DT, CIC, CILK1, CIMIP5, CIPC, CIRBP, CIRSR, CISD2,
CISD3, CISH, CIT, CITED1, CIZ1, CKAP2, CKAP2-DT, CKAP2L, CKAP5, CKB, CKMT2-AS1, CKS1B, CKS2, CLASP1, CLASP2, CLASRP, CLBA1, CLCC1, CLCF1, CLCN2, CLCN3, CLCN5, CLCN6, CLCN7, CLDN12,
CLDN18, CLDN23, CLDN3, CLDN7, CLDND1, CLDND2, CLEC16A, CLHC1, CLIP1, CLIP2, CLIP4, CLK1, CLK2, CLK3, CLK4, CLMB, CLN3, CLN5, CLN6, CLN8, CLN8-AS1, CLNS1A, CLOCK, CLP1, CLPB,
CLPP, CLPSL2, CLPTM1, CLPTM1L, CLPX, CLSPN, CLSTN1, CLTA, CLTB, CLTC, CLTCL1, CLU, CLUH, CMBL, CMC2, CMC4, CMTM3, CMTM4, CMTM6, CMTM8, CMTR2, CNBD2, CNBP, CNDP2, CNEP1R1,
CNGA1, CNGA4, CNIH1, CNIH2, CNIH3, CNKSR1, CNN1, CNN2, CNN3, CNNM2, CNNM3, CNNM4, CNOT1, CNOT10, CNOT12, CNOT2, CNOT4, CNOT6, CNOT6L, CNOT7, CNOT8, CNOT9, CNP, CNPPD1, CNPY2,
CNR1, CNST, CNTD1, CNTRL, CNTROB, COA1, COA3, COA4, COA5, COA6, COA6-AS1, COA7, COA8, COBL, COBLL1, COG1, COG2, COG3, COG4, COG5, COG6, COG7, COG8, COIL, COL12A1,
COL13A1, COL18A1, COL27A1, COL6A2, COL6A4P1, COL8A1, COL9A3, COLEC11, COLGALT1, COMMD1, COMMD10, COMMD2, COMMD3, COMMD3-BMI1, COMMD4, COMMD5, COMMD6, COMMD7, COMMD9, COMT, COP1, COPA, COPB1, COPB2, COPB2-DT,
COPE, COPG1, COPG2, COPRS, COPS2, COPS3, COPS4, COPS5, COPS6, COPS7A, COPS7B, COPS8-DT, COPS9, COPZ1, COQ10A, COQ10B, COQ2, COQ4, COQ5, COQ6, COQ7, COQ7-DT, COQ8A, COQ8B, COQ9,
CORO1A, CORO1B, CORO1C, CORO2A, CORO2B, CORO7, COSMOC, COTL1, COX10, COX10-DT, COX11, COX14, COX15, COX16, COX17, COX18, COX19, COX4I1, COX5A, COX5B, COX6B1, COX6C, COX7A2L, COX7C, COX8A,
COXFA4, CPAP, CPB2-AS1, CPEB2, CPEB2-DT, CPEB3, CPEB4, CPLANE2, CPNE1, CPNE2, CPNE3, CPPED1, CPSF1, CPSF2, CPSF3, CPSF4, CPSF7, CPT1A, CPT1C, CPT2, CPTP, CPVL, CRACDL, CRADD, CRAT,
CRB3, CRBN, CREB1, CREB3, CREB3L2, CREB3L4, CREBBP, CREBRF, CREBZF, CREG2, CRELD1, CRELD2, CREM, CRIM1, CRIM1-DT, CRIP2, CRIPT, CRKL, CRLF1, CRLF3, CRLS1, CRNKL1, CROCCP2, CROT, CRPPA,
CRTAP, CRTC1, CRTC2, CRTC3, CRTC3-AS1, CRY1, CRY2, CRYBB2P1, CRYBG1, CRYBG2, CRYBG3, CRYL1, CRYM, CRYZL1, CRYZL2P, CRYZL2P-SEC16B, CS, CSAD, CSAG1, CSAG4, CSE1L-DT, CSF1, CSGALNACT1, CSGALNACT2, CSGALNACT2-DT,
CSK, CSKMT, CSNK1A1, CSNK1D, CSNK1E, CSNK1G2, CSNK2A2, CSNK2B, CSPG5, CSPP1, CSRNP1, CSRNP2, CSRP2, CSTF1, CSTF2, CSTF3, CSTF3-DT, CSTPP1, CT62, CT70, CTAGE7P, CTBP1, CTBP1-DT, CTBP2, CTBS,
CTCF, CTDNEP1, CTDP1, CTDP1-DT, CTDSP1, CTDSP2, CTDSPL, CTDSPL2, CTF1, CTH, CTIF, CTNNA1, CTNNA1-AS1, CTNNB1, CTNNBL1, CTNND1, CTNS, CTPS1, CTPS2, CTR9, CTSB, CTSC, CTSD, CTSH, CTSO,
CTTN, CTTNBP2NL, CTU2, CUEDC1, CUEDC2, CUL1, CUL2, CUL4A, CUL5, CUL7, CUL9, CUTALP, CUTC, CUX1, CWC15, CWC25, CWC27, CWF19L2, CXADR, CXCL16, CXCL2, CXorf58, CXXC5, CYB561, CYB561D1,
CYB5B, CYB5D1, CYB5D2, CYB5R1, CYB5R3, CYB5R5, CYBC1, CYBRD1, CYC1, CYCS, CYFIP1, CYFIP2, CYLD, CYP1B1, CYP24A1, CYP26B1, CYP27C1, CYP2E1, CYP2S1, CYP2W1, CYP39A1, CYP46A1, CYP51A1-AS1, CYP7B1, CYREN,
CYRIB, CYSRT1, CYTH1, CYTH2, CYTH3, CZIB, CZIB-DT, D2HGDH, DAAM1, DAAM2, DAB1, DAB2IP, DACT3, DACT3-AS1, DAD1, DAG1, DAGLA, DALRD3, DANCR, DAO, DAP, DAP-DT, DAP3, DAPK3, DARS1,
DARS1-AS1, DARS2, DAXX, DAZAP1, DAZAP2, DBF4, DBI, DBIL5P, DBN1, DBNDD1, DBNDD2, DBNL, DBR1, DCAF1, DCAF11, DCAF12, DCAF13, DCAF15, DCAF16, DCAF17, DCAF4, DCAF5, DCAF6, DCAF7, DCAF8,
DCAKD, DCBLD2, DCDC1, DCHS2, DCLK2, DCLRE1A, DCLRE1B, DCLRE1C, DCP1A, DCPH1, DCPS, DCTN1, DCTN2, DCTN3, DCTN4, DCTN5, DCTN6, DCTN6-DT, DCTPP1, DCUN1D1, DCUN1D2, DCUN1D3, DCUN1D4, DCUN1D5, DCXR,
DCXR-DT, DDAH1, DDAH2, DDB1, DDB2, DDHD1, DDHD1-DT, DDHD2, DDI2, DDIAS, DDR1, DDRGK1, DDX11, DDX11-AS1, DDX17, DDX18, DDX19A, DDX19A-DT, DDX19B, DDX21, DDX23, DDX27, DDX28, DDX31, DDX39A,
DDX39B, DDX39B-AS1, DDX3X, DDX41, DDX42, DDX43P3, DDX46, DDX47, DDX49, DDX5, DDX50, DDX51, DDX52, DDX54, DDX55, DDX56, DDX59, DDX6, DDX60L, DEAF1, DECR1, DECR2, DEDD, DEDD2, DEF8,
DEGS1, DEK, DELE1, DEMA1, DENND11, DENND1A, DENND1B, DENND2B, DENND2C, DENND2D, DENND3, DENND3-AS1, DENND4A, DENND4B, DENND4C, DENND5A, DENND6A, DENND6A-DT, DENND6B, DEPDC1, DEPDC1-AS1, DEPDC1B, DEPDC4, DEPDC5, DEPDC7,
DERA, DERL1, DERL2, DESI1, DESI2, DET1, DEUP1, DEXI, DFFB, DGAT1, DGCR5-1, DGCR6L, DGCR8, DGKA, DGKD, DGKE, DGKH, DGKQ, DGKZ, DGLUCY, DGUOK, DHCR24, DHCR7, DHDDS, DHFR,
DHFR2, DHH-AS1, DHODH, DHPS, DHRS1, DHRS12, DHRS3, DHRS4, DHRS4-AS1, DHRS4L2, DHRS7, DHTKD1, DHX15, DHX29, DHX30, DHX32, DHX33, DHX36, DHX38, DHX57, DHX8, DHX9, DIABLO, DIAPH1, DIAPH3,
DICER1, DICER1-AS1, DIDO1, DIMT1, DIP2A, DIP2B, DIPK1A, DIPK1B, DIPK2A, DIS3, DIS3L, DIS3L-AS1, DIS3L2, DISP2, DKFZP434A062, DKK1, DKK3, DKKL1, DLAT, DLC1, DLD, DLEU2, DLG1, DLG1-AS1, DLG2,
DLG4, DLG5, DLGAP1, DLGAP4, DLGAP4-AS1, DLGAP5, DLK2, DLL1, DLL4, DLST, DLX1, DLX2, DLX2-DT, DLX3, DLX4, DMAC2, DMAC2L, DMAP1, DMC1, DMGDH, DMTF1, DMTF1-AS1, DMTN, DMXL2, DNA2,
DNAAF1, DNAAF10, DNAAF4, DNAAF4-CCPG1, DNAAF5, DNAAF6, DNAAF8, DNAAF9, DNAH2, DNAI1, DNAI4, DNAI7, DNAJA1, DNAJA2, DNAJA2-DT, DNAJA3, DNAJB1, DNAJB11, DNAJB12, DNAJB14, DNAJB2, DNAJB4, DNAJB5, DNAJB5-DT, DNAJB6,
DNAJB9, DNAJC10, DNAJC13, DNAJC14, DNAJC17, DNAJC18, DNAJC19, DNAJC2, DNAJC21, DNAJC22, DNAJC24, DNAJC25-GNG10, DNAJC27, DNAJC27-AS1, DNAJC28, DNAJC3-DT, DNAJC30, DNAJC4, DNAJC5, DNAJC5G, DNAJC7, DNAJC9, DNAJC9-AS1, DNAL1, DNAL4,
DNASE1, DNASE1L2, DNLZ, DNM1, DNM1L, DNM2, DNMBP, DNMT1, DNMT3A, DNMT3B, DNPEP, DNPEP-AS1, DNPH1, DNTTIP1, DNTTIP2, DOC2A, DOCK1, DOCK3, DOCK4, DOCK5, DOCK7, DOCK7-DT, DOCK9, DOHH, DOK1,
DOLK, DOLPP1, DONSON, DOP1B, DOT1L, DPAGT1, DPCD, DPF1, DPF3, DPH1, DPH3, DPH5, DPH5-DT, DPH6, DPH6-DT, DPH7, DPM1, DPP3, DPP7, DPP8, DPP9, DPY19L1, DPY19L2P1, DPY19L2P3, DPY19L3,
DPY19L3-DT, DPY19L4, DPY30, DPYSL2, DPYSL4, DR1, DRAM1, DRAM2, DRAP1, DRC10, DRC3, DRC4, DRC7, DRC8, DRC9, DRG1, DRG2, DROSHA, DSCC1, DSE, DSEL-AS1, DSP-AS1, DST, DSTN, DTD1,
DTD2, DTL, DTNB, DTWD1, DTWD2, DTX2, DTX3L, DTX4, DTYMK, DUBR, DUS1L, DUS2, DUS4L, DUSP10, DUSP11, DUSP12, DUSP14, DUSP16, DUSP18, DUSP22, DUSP28, DUSP3, DUSP4, DUSP5, DUSP6,
DUSP7, DUSP8, DUT, DUT-AS1, DVL1, DVL2, DVL3, DYM, DYNC1I2, DYNC1LI1, DYNC1LI2, DYNC1LI2-DT, DYNC2H1, DYNC2I1, DYNC2I2, DYNC2LI1, DYNLL1, DYNLL2, DYNLL2-DT, DYNLRB1, DYNLT2, DYNLT2B, DYNLT5, DYRK1A, DYRK2,
DYRK3, DYRK3-AS1, DYRK4, DZANK1, DZIP1, DZIP1L, DZIP3, E2F4, E2F5, E2F6, E2F7, E2F8, E4F1, EAF1, EAF2, EARS2, EBAG9, EBNA1BP2, EBPL, ECD, ECE1, ECE2, ECH1, ECHDC1, ECHDC2,
ECI1, ECI2, ECI2-DT, ECPAS, ECSIT, ECT2, EDARADD, EDC3, EDC4, EDEM1, EDEM3, EDF1, EDIL3, EDIL3-DT, EDRF1, EDRF1-DT, EEA1, EED, EEF1A1, EEF1A1P23, EEF1AKMT2, EEF1AKMT3, EEF1B2, EEF1D, EEF1E1,
EEF2, EEFSEC, EEIG1, EEIG2, EFCAB11, EFCAB7, EFCC1, EFHB, EFHC1, EFL1, EFNA1, EFNA3, EFNA5, EFNB2, EFNB3, EFR3A, EFR3B, EGFL7, EGLN1, EGLN2, EGLN3, EGR1, EGR2, EHBP1, EHBP1L1,
EHD1, EHD2, EHD4, EHHADH, EHMT1, EHMT2, EI24, EID2B, EIF1, EIF1AD, EIF1B, EIF2A, EIF2AK1, EIF2AK3-DT, EIF2AK4, EIF2B1, EIF2B2, EIF2B3, EIF2B4, EIF2B5, EIF2D, EIF2S1, EIF3A, EIF3D, EIF3F,
EIF3H, EIF3I, EIF3J, EIF3J-DT, EIF3K, EIF3L, EIF3M, EIF4A2, EIF4A3, EIF4B, EIF4E2, EIF4E3, EIF4EBP1, EIF4EBP2, EIF4ENIF1, EIF4G1, EIF4G2, EIF4G3, EIF4H, EIF5, EIF5B, EIF6, EIPR1, ELAC2, ELAPOR2,
ELAVL1, ELAVL2, ELF1, ELF2, ELF4, ELFN2, ELK1, ELK1P1, ELK3, ELK4, ELL3, ELMO2, ELMOD2, ELMOD3, ELOA, ELOA-AS1, ELOB, ELOBP2, ELOC, ELOF1, ELOVL1, ELOVL7, ELP1, ELP2, ELP3

Factor: KDM4C (lysine demethylase 4C)
